Organism: Mus musculus
Source: Enrichr library Tabula Muris
Set type: marker genes of a cell type
Resource: https://tabula-muris.ds.czbiohub.org/

Genes (89):
- Actl6b (actin-like 6B)
- Ano3 (anoctamin 3)
- Atp1a3 (ATPase, Na+/K+ transporting, alpha 3 polypeptide)
- Atp2b2 (ATPase, Ca++ transporting, plasma membrane 2)
- Atp6v1g2 (ATPase, H+ transporting, lysosomal V1 subunit G2)
- Bex1 (brain expressed X-linked 1)
- Bsn (bassoon)
- Hpca (hippocalcin)
- Cacna1e (calcium channel, voltage-dependent, R type, alpha 1E subunit)
- Cacna1i (calcium channel, voltage-dependent, alpha 1I subunit)
- Cacng2 (calcium channel, voltage-dependent, gamma subunit 2)
- Cacng3 (calcium channel, voltage-dependent, gamma subunit 3)
- Caln1 (calneuron 1)
- Caly (calcyon neuron-specific vesicular protein)
- Camk2b (calcium/calmodulin-dependent protein kinase II, beta)
- Camk4 (calcium/calmodulin-dependent protein kinase IV)
- Camkv (CaM kinase-like vesicle-associated)
- Celf4 (CUGBP, Elav-like family member 4)
- Chgb (chromogranin B)
- Clvs1 (clavesin 1)
- Cnksr2 (connector enhancer of kinase suppressor of Ras 2)
- Cntnap2 (contactin associated protein-like 2)
- Cplx1 (complexin 1)
- Cpne5 (copine V)
- Dclk3 (doublecortin-like kinase 3)
- Diras2 (DIRAS family, GTP-binding RAS-like 2)
- Dlgap2 (DLG associated protein 2)
- Dnm1 (dynamin 1)
- Eef1a2 (eukaryotic translation elongation factor 1 alpha 2)
- Elmod1 (ELMO/CED-12 domain containing 1)
- Eno2 (enolase 2, gamma neuronal)
- Fabp3 (fatty acid binding protein 3, muscle and heart)
- Fgf14 (fibroblast growth factor 14)
- Gabra1 (gamma-aminobutyric acid type A receptor subunit alpha 1)
- Gabrd (gamma-aminobutyric acid (GABA) A receptor, subunit delta)
- Gabrg2 (gamma-aminobutyric acid type A receptor, subunit gamma 2)
- Golga7b (golgin A7B)
- Gpr158 (G protein-coupled receptor 158)
- Gpr88 (G-protein coupled receptor 88)
- Gprin3 (GPRIN family member 3)
- Grin1 (glutamate receptor, ionotropic, NMDA1 (zeta 1))
- Grm1 (glutamate receptor, metabotropic 1)
- Hs6st2 (heparan sulfate 6-O-sulfotransferase 2)
- Ina (internexin neuronal intermediate filament protein, alpha)
- Kcna4 (potassium voltage-gated channel, shaker-related subfamily, member 4)
- Kcnh1 (potassium voltage-gated channel, subfamily H (eag-related), member 1)
- Kcnj4 (potassium inwardly-rectifying channel, subfamily J, member 4)
- Kcnq2 (potassium voltage-gated channel, subfamily Q, member 2)
- Lin7b (lin-7 homolog B, crumbs cell polarity complex component)
- Mctp1 (multiple C2 domains, transmembrane 1)
- Myt1l (myelin transcription factor 1-like)
- Nap1l2 (nucleosome assembly protein 1-like 2)
- Napb (N-ethylmaleimide sensitive fusion protein attachment protein beta)
- Nefl (neurofilament, light polypeptide)
- Nefm (neurofilament, medium polypeptide)
- Nrsn2 (neurensin 2)
- Nrxn3 (neurexin III)
- Nsg2 (neuron specific gene family member 2)
- Ntng1 (netrin G1)
- Phyhip (phytanoyl-CoA hydroxylase interacting protein)
- Rab15 (RAB15, member RAS oncogene family)
- Rab3c (RAB3C, member RAS oncogene family)
- Rasgef1a (RasGEF domain family, member 1A)
- Rasgrf1 (RAS protein-specific guanine nucleotide-releasing factor 1)
- Rbfox3 (RNA binding protein, fox-1 homolog (C. elegans) 3)
- Rit2 (Ras-like without CAAX 2)
- Rph3a (rabphilin 3A)
- Rprml (reprimo-like)
- Scg2 (secretogranin II)
- Scn2b (sodium channel, voltage-gated, type II, beta)
- Sh2d5 (SH2 domain containing 5)
- Slc12a5 (solute carrier family 12, member 5)
- Slc6a17 (solute carrier family 6 (neurotransmitter transporter), member 17)
- Snap25 (synaptosomal-associated protein 25)
- Sncb (synuclein, beta)
- Stxbp5l (syntaxin binding protein 5-like)
- Sult4a1 (sulfotransferase family 4A, member 1)
- Svop (SV2 related protein)
- Syngr3 (synaptogyrin 3)
- Syt1 (synaptotagmin I)
- Syt4 (synaptotagmin IV)
- Syt5 (synaptotagmin V)
- Tceal5 (transcription elongation factor A (SII)-like 5)
- Tceal6 (transcription elongation factor A (SII)-like 6)
- Tmem130 (transmembrane protein 130)
- Trank1 (tetratricopeptide repeat and ankyrin repeat containing 1)
- Unc80 (unc-80, NALCN activator)
- Vgf (VGF nerve growth factor inducible)
- Wipf3 (WAS/WASL interacting protein family, member 3)

Gene set: Neuron Brain Non-Microglia CL:0000540
